# Pigyl

Organism: Mus musculus
Source: miEAA, miRTarBase mature

microRNAs (6):
- mmu-miR-3079-5p
- mmu-miR-590-3p
- mmu-miR-3472
- mmu-miR-329-3p
- mmu-miR-3059-5p
- mmu-miR-362-3p
